Organism: Homo sapiens
Source: miEAA, GO Annotations indirect mature

microRNAs (42):
hsa-miR-30c-5p, hsa-miR-8082, hsa-miR-7-2-3p, hsa-miR-6732-3p, hsa-miR-1269a, hsa-miR-6818-3p, hsa-miR-30e-5p, hsa-miR-4515, hsa-miR-196a-3p, hsa-miR-4694-3p, hsa-miR-5699-3p, hsa-miR-1304-3p, hsa-miR-30a-5p, hsa-miR-10a-5p, hsa-miR-1288-3p, hsa-miR-1178-5p, hsa-miR-6794-3p, hsa-miR-4684-5p, hsa-miR-129-5p, hsa-miR-4534, hsa-miR-339-5p, hsa-miR-1182, hsa-miR-8055, hsa-miR-593-3p, hsa-miR-3134,
hsa-miR-4639-3p, hsa-miR-30d-5p, hsa-miR-1269b, hsa-miR-30b-5p, hsa-miR-4421, hsa-miR-29a-5p, hsa-miR-4740-5p, hsa-miR-3622a-5p, hsa-miR-10b-5p, hsa-miR-1272, hsa-miR-605-3p, hsa-miR-7-1-3p, hsa-miR-335-5p, hsa-miR-124-3p, hsa-miR-3664-5p, hsa-miR-1322, hsa-miR-6895-3p

microRNA set: regulation of cortisol biosynthetic process (GO:2000064)
